PHF21A (PHD finger protein 21A)
Homo sapiens, ChEA3 tissue library, skin

Content: genes co-expressed with the factor in samples of this tissue

Co-expressed genes (299):
GATAD2B, KMT2A, SPDYE16, KMT2C, TSHZ2, PRDM2, BOD1L1, DNM1, KANSL1, TUT4, ZMIZ1, NCOA6, POGZ, GLI3, TNRC6A, NAIP, SLC24A3, MTCO1P1, DNHD1, HERC2P2, ATXN7, FNBP4, ZFC3H1, RP11-124L9.2, NF1,
SETD5, HERC2P8, HERC2P5, GOLGA8A, PNISR, LUC7L3, NKTR, MYSM1, CLASP1, OGT, LRRC37A2, MARF1, CREBBP, MRTFB, GTF2IP13, HERC2P9, PHF12, ATF7, TANC2, KIAA1217, TMEM198B, HECTD4, RFX7, ZNF608, POTEB,
RBM33, RP11-206L10.2, FBXL20, ARID1B, GOLGA2P11, CHD6, ACP6, BX004987.1, MZF1, POTEI, RBM5, AHSA2P, SIK3, DDX17, SRGAP2, RP11-848G14.5, AP000347.2, KNOP1P2, TUFMP1, TRIM66, AKAP8P1, DNM3, BPTF, LA16C-3G11.7, CHD2,
MDM4, CCDC144NL, TFAP2B, POTEG, FAR2P1, POTEE, AACSP1, NFYAP1, FAR2P2, MED15P7, ASH1L, RP11-454P7.3, OR51J1, WNK1, NCOR1, SPATA31C2, HUNK, MEOX2, BAGE2, OR51M1, OR52D1, SHROOM4, RP11-345K9.3, RGPD2, OR51B6,
AC009310.1, MORC4, SUCLG2P4, RBM39, MAP3K12, OR51Q1, RP11-536C10.10, SPDYE2, ZSWIM6, GRAMD4P2, OR8B8, OR8D2, SUCLA2P2, SLC35E2B, AP000769.1, CCDC144BP, RP11-335E8.1, OR51I2, OR8D1, RNPC3, PEAK1, OPHN1, AC104057.1, AC104389.31, DMTF1,
RP11-384K6.6, EIF3FP1, ABI3BP, RP11-274B21.1, NSUN5P1, POTEH, GRM8, RP13-492C18.2, PARP6, CTD-2269E23.3, TPTE, RP11-667F9.1, OR51I1, PRRC2C, GS1-600G8.4, HLF, AC008072.1, LUC7L, FAM241A, MYH4, TTLL3, OR8B2, AC104073.1, PCDHA10, OR51B8P,
ATXN3L, EP300, INTS4P2, YLPM1, OR8B6P, FAR2P4, AC073091.2, NF1P8, RP11-275A14.1, RBM28, LRRC37A4P, RYR2, ZNF621, HIVEP3, TBC1D8, POLR2J2, CBLB, ALK, RP11-299H22.3, MED15P1, MYH13, RP11-9J18.1, SRSF1P1, EZH1, OR8B4,
BACH2, AC000362.1, STX16, RP11-42L13.3, OR8B10P, OR10D3, NUTM2D, RP11-601H16.1, ERVW-1, OR8X1P, C12orf76, CTTNBP2NL, BCAS3, RERE, ECHDC2, NPIPB4, SRSF11, POLR1HASP, MYH1, GSTM2, PCDHGC4, PARGP1, OR8G2P, USP34, OR8C1P,
RP11-1E11.2, PHF2P2, PCDHA3, OR51B3P, TNRC6B, KRT8P4, GTF2IP20, SETBP1, MBD5, EPHA3, PCDHA8, NPAS2, OR7E7P, RP11-153M7.3, SREK1, CCNL2, MLLT10, SMG1, ST8SIA4, NBPF5P, INTS3, INTS4P1, CDKL5, PIK3C3, OR51A10P,
TCF7L2, RP6-127F18.2, POLR2J3, SCART1, ZFPM2, SRY, PES1P1, LENG8, ANKH, DUXAP9, SLITRK5, GOLGA2P5, AC000374.1, RP11-1023L17.2, PCGF3, SMARCA2, AC136616.1, RALGAPB, NFAT5, ZNF780B, REV3L, CFAP44, NF1P6, WDR27, RP11-373A6.1,
CENPIP1, NF1P7, LGALS8, BOC, GNRHR2, ANKRD30A, ELMO1, KMT2D, SFT2D2, KAT6B, FAM186B, SBF2, ANK3, OR2L1P, UBN2, SLC6A10P, BAZ2B, WASH5P, NR2C2, RP11-467M13.3, NCOA1, OR8G3, MTRNR2L2, CCDC125, PDE3A,
OR8A2P, N4BP2L2, AC009060.1, RP11-419C19.3, RP11-536C10.26, SALL4P1, DDX18P5, GTF2IP12, RBM6, LRIG3, RABGAP1, PDZD9, KHDC4, ANTXR1, OR51B2, C2CD3, IGF1R, CDH8, RP11-797H7.1, SERPING1, LAMB1, PHYKPL, BIRC6, PMPCAP1
